Set: TG(15:0/20:3n6/22:0)
Species: Homo sapiens
Database: Harmonizome dataset HMDB Metabolites of Enzymes
Link: http://www.hmdb.ca/metabolites/HMDB43486
Set type: metabolite
Association: protein-metabolite associations by manual literature curation
Measurement: association by literature curation

Genes (34):
APOA1, APOA4, APOA5, APOB, APOC3, APOE, CD36, CEL, CES1, CETP, CPT1A, CPT1B, CPT2, DGAT1, DGAT2, LIPA, LIPC, LIPE, LIPF, LIPG, LPL, MGLL, MOGAT1, MOGAT2, MOGAT3,
MTTP, P4HB, PLB1, PNLIP, PNLIPRP1, PNLIPRP2, PNPLA3, PNPLA4, SLC27A1
